Transcription factor: E2F8 (E2F transcription factor 8)
Species: Homo sapiens
Database: TransmiR v3, ChIP-seq

Level 1: binding at a predicted promoter (27):
- hsa-mir-7-2
- hsa-mir-3917
- hsa-mir-1179
- hsa-mir-4477a
- hsa-mir-6724-1
- hsa-mir-6505
- hsa-mir-4477b
- hsa-mir-5787
- hsa-mir-5692c-2
- hsa-mir-6724-3
- hsa-mir-3648-1
- hsa-mir-454
- hsa-mir-4728
- hsa-mir-4508
- hsa-mir-4784
- hsa-mir-548f-3
- hsa-mir-7976
- hsa-mir-4746
- hsa-mir-12136
- hsa-mir-10401
- hsa-mir-128-1
- hsa-mir-6825
- hsa-mir-12119
- hsa-mir-7-3
- hsa-mir-4999
- hsa-mir-301a
- hsa-mir-3143

Level 2: binding at a promoter supported by high-throughput data (53):
hsa-mir-3656, hsa-mir-6786, hsa-mir-5585, hsa-mir-106b, hsa-mir-589, hsa-mir-6743, hsa-mir-6857, hsa-mir-940, hsa-mir-6847, hsa-mir-4707, hsa-mir-1181, hsa-mir-4730, hsa-mir-636, hsa-mir-1236, hsa-mir-3677, hsa-mir-5009, hsa-mir-1306, hsa-mir-6834, hsa-mir-3655, hsa-mir-4747, hsa-mir-611, hsa-mir-3122, hsa-mir-6516, hsa-mir-4517, hsa-mir-6785,
hsa-mir-3618, hsa-mir-5697, hsa-mir-627, hsa-mir-5094, hsa-mir-4721, hsa-mir-6797, hsa-mir-2909, hsa-mir-6851, hsa-mir-6893, hsa-mir-3140, hsa-mir-25, hsa-mir-548u, hsa-mir-4727, hsa-mir-6816, hsa-mir-5695, hsa-mir-6812, hsa-mir-93, hsa-mir-4485, hsa-mir-6733, hsa-mir-6735, hsa-mir-5089, hsa-mir-6873, hsa-mir-548d-1, hsa-mir-4453, hsa-mir-4295,
hsa-mir-4723, hsa-mir-361, hsa-mir-6723
